Organism: Homo sapiens
Source: ChEA3, GTEx co-expression library
Content: the 300 genes whose expression follows the factor's most closely across GTEx samples

Co-expressed genes (300):
ADAM29, AKAP3, PRSS54, SPATA31G1, SPACA1, ADAD1, GK2, CALR3, SPATA31F1, DEUP1, PABPC3, PAPOLB, ACRV1, MAEL, KLHL10, ODF2, CCIN, KIF2B, CATSPERT, FAM186B, SUN3, LINC01304, TPD52L3, SAXO1, DDI1,
SSMEM1, NT5C1B, RNF148, ADAM30, DAB1-AS1, TTC29, FTMT, TSBP1, CT62, BRDT, EQTN, AGBL5, TCP11, TEX55, RGSL1, CCER1, BOD1L2, EFCAB6, PGK2, SPATA4, ROPN1, ROPN1B, HDGFL1, ACR, SPATA16,
PPP1R2B, ZC3H11D, ADAM32, ZPBP, ACRBP, CHCT1, ZFAND4, GARIN1B, CAGE1, CFAP97D1, PHF7, CCDC89, PDHA2, LCA5L, TEKT3, SPATA17, LYZL2, CFAP206, CCDC185, IGSF11-AS1, TULP2, TBATA, FBXO24, CABYR, HSF5,
LYZL1, CFAP184, ASB17, C11orf65, CASC16, ACTRT3, FNDC11, SPACA7, SPACA4, MROH2B, CCDC83, ZNRF4, TMCO2, LINC02901, TEX35, ERICH6, CCDC158, C4orf17, ROPN1L, CIMIP4, ERICH2, CCDC87, SLCO6A1, UBQLN3, TSACC,
GTSF1, LRRC18, ACTL7A, KCNU1, SLC9B1, MARCHF10, RPL10L, C16orf96, FAM217A, KDM4D, DDX20, MARCHF11, GAPDHS, CCDC62, SPATA46, SPMIP4, PRKACG, PHACTR2-AS1, RNF32, YBX2, BTG4, TEKT5, CCDC116, CCDC136, LARGE-AS1,
TMCO5A, FAM221B, TBC1D21, UBE2U, ACTL7B, IQUB, TSGA13, SUN5, LINC00927, PIH1D2, PLCZ1, CCDC27, GARIN5B, GGN, CNBD2, TXNDC2, RPGRIP1, TEX38, PDCL2, LYZL4, TTLL5, GTSF1L, NUTM1, CMTM2, GSG1,
RBMXL2, GALNTL5, CSMD2-AS1, ABHD1, PRR30, LINC00635, DRC10, LINC00347, TEX56P, DNAJC5B, CCT8L2, SEPTIN12, NUP210L, PRSS55, TTC23L, PFN4, CIMIP2A, IRGC, PROCA1, RFPL3S, RGS22, LINC01539, PPM1G, SPMAP2, TRIM36,
GARIN3, SPATS1, CCDC110, TRIML1, FANCD2OS, FNDC8, DRC5, ODF1, LINC01095, ACSBG2, RSPH6A, CATSPERZ, TCP10L, CCDC63, COIL, CCDC196, SPA17, PPP3R2, GKAP1, KRT18P55, CRISP2, TMEM270, BPIFA3, MMEL1, TTLL13,
CEP295NL, TEKTL1, RGPD4-DT, C9orf43, CCDC42, PRPS1L1, LRRC36, GARIN2, SMG7-AS1, CPA5, HMGB4, MIR663AHG, SPDYA, SMKR1, ANKRD7, MCHR2-AS1, TSKS, C12orf42, LINC01553, DYNLRB2, C9orf153, SPATA19, LRRIQ3, LEF1-AS1, FBXO39,
VWA3B, LINC02583, C1orf94, FSCN3, CYLC2, RNF133, UBL4B, TTLL2, LINC00301, CCDC182, IQCF1, LDHC, MISFA, CCT6B, C16orf82, PP2D1, ADAM18, OR2H1, SHCBP1L, TMEM225B, TSGA10, FSCB, DRICH1, IL13, REC114,
SRRM5, RNF151, PCSK4, ZBTB20, SPACA3, LRRC27, LINC01471, SPESP1, AXDND1, C1orf56, ZBTB20-AS1, C1orf185, HSF2BP, ZPBP2, MS4A6E, COX8C, LINC00658, ODAD4, RNF113B, IZUMO2, BOLL, SPATA12, LEMD1, WDR87, PWRN2,
LINC01191, TNP1, SMAD1-AS2, TMEM210, TBL2, C20orf141, IQCF3, GK3, PIPSL, F11-AS1, CDKN3, CDIPTOSP, MBD3L1, TSSK4, SPATA33, CLPB, DSCR8, CBY2, ACTL9, CATSPER4, ACTRT2, CIMIP6, CIBAR1P2, DNAAF8, LRWD1

Transcription factor: SOX30 (SRY-box transcription factor 30)
